Disease: Glomerulonephritis, IGA
Species: Homo sapiens
Database: Comparative Toxicogenomics Database
Identifier: MESH:D005922

Marker or mechanism genes (37):
- CD44 (CD44 molecule (IN blood group)): PMID 25133636
- LAPTM5 (lysosomal protein transmembrane 5): PMID 25133636
- ST6GALNAC2 (ST6 N-acetylgalactosaminide alpha-2,6-sialyltransferase 2): PMID 17480010
- SPRY2 (sprouty RTK signaling antagonist 2): OMIM 616818
- CFHR1 (complement factor H related 1): PMID 21399633
- TNFSF13 (TNF superfamily member 13): PMID 22197929
- CARD9 (caspase recruitment domain family member 9): PMID 25305756
- KIF15 (kinesin family member 15): PMID 25133636
- HPSE (heparanase): PMID 25133636
- C1QB (complement C1q B chain): PMID 25133636
- VAV3 (vav guanine nucleotide exchange factor 3): PMID 25305756
- ACE (angiotensin I converting enzyme): PMID 7593601, 9259580
- TGFB1 (transforming growth factor beta 1): PMID 11728950
- CORO1C (coronin 1C): PMID 25133636
- MAN2B1 (mannosidase alpha class 2B member 1): PMID 25133636
- GPR183 (G protein-coupled receptor 183): PMID 25133636
- C2 (complement C2): PMID 25133636
- AURKB (aurora kinase B): PMID 25133636
- PRC1 (protein regulator of cytokinesis 1): PMID 25133636
- NOTCH2 (notch receptor 2): PMID 32715474
- ZXDC (ZXD family zinc finger C): PMID 38154557
- ADAM10 (ADAM metallopeptidase domain 10): PMID 32715474
- VSIG4 (V-set and immunoglobulin domain containing 4): PMID 25133636
- LHFPL2 (LHFPL tetraspan subfamily member 2): PMID 25133636
- APOL5 (apolipoprotein L5): PMID 38154557
- CFHR3 (complement factor H related 3): PMID 21399633
- MS4A6A (membrane spanning 4-domains A6A): PMID 25133636
- HLA-DQB1 (major histocompatibility complex, class II, DQ beta 1): PMID 25305756
- CD163 (CD163 molecule): PMID 25133636
- FOXM1 (forkhead box M1): PMID 25133636
- DEFA5 (defensin alpha 5): PMID 22197929, 25305756
- MERTK (MER proto-oncogene, tyrosine kinase): PMID 25133636
- TIMP1 (TIMP metallopeptidase inhibitor 1): PMID 25133636
- AGT (angiotensinogen): PMID 9259580
- LAIR1 (leukocyte associated immunoglobulin like receptor 1): PMID 25133636
- C1QA (complement C1q A chain): PMID 25133636, 8840296
- SLC43A3 (solute carrier family 43 member 3): PMID 25133636

Therapeutic target genes (1):
- PLAU (plasminogen activator, urokinase): PMID 9002298
